# WAY-334195

Organism: Homo sapiens
Source: Probes & Drugs

Targets (6):
- TSHR (thyroid stimulating hormone receptor): biochemical pActivity 4.4
- ALDH1A1 (aldehyde dehydrogenase 1 family member A1): biochemical pActivity 5.15
- CYP3A4 (cytochrome P450 family 3 subfamily A member 4): biochemical pActivity 4.9
- CYP2C19 (cytochrome P450 family 2 subfamily C member 19): biochemical pActivity 5.0
- CYP2C9 (cytochrome P450 family 2 subfamily C member 9): biochemical pActivity 4.6
- CYP1A2 (cytochrome P450 family 1 subfamily A member 2): biochemical pActivity 4.5
